autosomal recessive spinocerebellar ataxia 30
Rattus norvegicus, Rat Genome Database disease ontology annotations

An autosomal recessive cerebellar ataxia characterized by childhood-onset global developmental delay with variably impaired intellectual development, motor dysfunction, and cerebellar ataxia that has material basis in homozygous mutation in the PITRM1 gene on chromosome 10p15.

Identifier: DOID:0070411
Synonyms: PITRM1-RELATED CONDITION; SCAR30
Parent terms: is a autosomal recessive cerebellar ataxia
Evidence codes: ISO sequence orthology

Genes annotated directly (1):
- Pitrm1 (pitrilysin metallopeptidase 1): ISO from OMIM; ISO from ClinVar PMID:25741868
